# histone methacryllysine demethacrylase activity

Organism: Sus scrofa
Source: Gene Ontology annotations
Aspect: molecular function
Evidence codes: IEA electronic annotation

Catalysis of the reaction: N6-methacrylyl-L-lysyl-[histone] + H2O = 2-methylprop-2-enoate + L-lysyl-[histone].

Genes annotated directly (1):
- SIRT2 (sirtuin 2): enables, IEA

Identifier: GO:0140219
Parent terms: is a histone modifying activity
